hsa-miR-3925-3p
Homo sapiens, Enrichr library miRTarBase 2017

Set type: experimentally supported targets of a microRNA
Resource: http://mirtarbase.mbc.nctu.edu.tw/

Genes (133):
- A2ML1 (alpha-2-macroglobulin like 1)
- ALDOA (aldolase, fructose-bisphosphate A)
- AOC1 (amine oxidase copper containing 1)
- APOM (apolipoprotein M)
- ARF6 (ARF GTPase 6)
- CCDC141 (coiled-coil domain containing 141)
- CCT7 (chaperonin containing TCP1 subunit 7)
- CDK9 (cyclin dependent kinase 9)
- CELF5 (CUGBP Elav-like family member 5)
- CENPO (centromere protein O)
- CEP20 (centrosomal protein 20)
- CHRFAM7A (CHRNA7 (exons 5-10) and FAM7A (exons A-E) fusion)
- CREG2 (cellular repressor of E1A stimulated genes 2)
- CSGALNACT1 (chondroitin sulfate N-acetylgalactosaminyltransferase 1)
- CYTH2 (cytohesin 2)
- DAD1 (defender against cell death 1)
- DPM2 (dolichyl-phosphate mannosyltransferase subunit 2, regulatory)
- EEF2 (eukaryotic translation elongation factor 2)
- ELP2 (elongator acetyltransferase complex subunit 2)
- FAM131B (family with sequence similarity 131 member B)
- FAM217B (family with sequence similarity 217 member B)
- FBXL20 (F-box and leucine rich repeat protein 20)
- FZR1 (fizzy and cell division cycle 20 related 1)
- GATAD2A (GATA zinc finger domain containing 2A)
- GM2A (ganglioside GM2 activator)
- GSTO2 (glutathione S-transferase omega 2)
- GTF3C4 (general transcription factor IIIC subunit 4)
- H1-0 (H1.0 linker histone)
- HS3ST1 (heparan sulfate-glucosamine 3-sulfotransferase 1)
- ID3 (inhibitor of DNA binding 3)
- INKA2 (inka box actin regulator 2)
- KDM5B (lysine demethylase 5B)
- KIAA1755 (KIAA1755)
- LIPH (lipase H)
- MAFK (MAF bZIP transcription factor K)
- MEI1 (meiotic double-stranded break formation protein 1)
- MELK (maternal embryonic leucine zipper kinase)
- MGAT5 (alpha-1,6-mannosylglycoprotein 6-beta-N-acetylglucosaminyltransferase)
- MIMS1 (mitochondrial inner membrane structural 1)
- MTRNR2L7 (MT-RNR2 like 7 (pseudogene))
- MVK (mevalonate kinase)
- NCBP3 (nuclear cap binding subunit 3)
- NCKAP5 (NCK associated protein 5)
- NOL10 (nucleolar protein 10)
- NR1D2 (nuclear receptor subfamily 1 group D member 2)
- NSFL1C (NSFL1 cofactor)
- NUP35 (nucleoporin 35)
- OXSR1 (oxidative stress responsive kinase 1)
- PEX13 (peroxisomal biogenesis factor 13)
- PHF3 (PHD finger protein 3)
- PIM3 (Pim-3 proto-oncogene, serine/threonine kinase)
- PLAGL2 (PLAG1 like zinc finger 2)
- PLPP4 (phospholipid phosphatase 4)
- POLE (DNA polymerase epsilon, catalytic subunit)
- PPARGC1B (PPARG coactivator 1 beta)
- PRKD1 (protein kinase D1)
- PRLR (prolactin receptor)
- QSOX1 (quiescin sulfhydryl oxidase 1)
- RAB19 (RAB19, member RAS oncogene family)
- RAB40A (RAB40A, member RAS oncogene family)
- RAD51 (RAD51 recombinase)
- RADIL (Rap associating with DIL domain)
- RARA (retinoic acid receptor alpha)
- REEP5 (receptor accessory protein 5)
- RER1 (retention in endoplasmic reticulum sorting receptor 1)
- REXO2 (RNA exonuclease 2)
- RPS21 (ribosomal protein S21)
- RPS26 (ribosomal protein S26)
- RRAGC (Ras related GTP binding C)
- RTL8C (retrotransposon Gag like 8C)
- S1PR3 (sphingosine-1-phosphate receptor 3)
- SCRT2 (scratch family transcriptional repressor 2)
- SEPTIN6 (septin 6)
- SERF1A (small EDRK-rich factor 1A)
- SERF1B (small EDRK-rich factor 1B)
- SFN (stratifin)
- SHROOM3 (shroom family member 3)
- SIX3 (SIX homeobox 3)
- SLC16A5 (solute carrier family 16 member 5)
- SLC22A9 (solute carrier family 22 member 9)
- SNAP25 (synaptosome associated protein 25)
- SOCS6 (suppressor of cytokine signaling 6)
- SOWAHA (sosondowah ankyrin repeat domain family member A)
- SPATA13 (spermatogenesis associated 13)
- SPNS3 (SPNS lysolipid transporter 3, sphingosine-1-phosphate (putative))
- SREK1 (splicing regulatory glutamic acid and lysine rich protein 1)
- STK24 (serine/threonine kinase 24)
- TBC1D21 (TBC1 domain family member 21)
- TENM4 (teneurin transmembrane protein 4)
- TGFBI (transforming growth factor beta induced)
- THSD4 (thrombospondin type 1 domain containing 4)
- TIGAR (TP53 induced glycolysis regulatory phosphatase)
- TMCC2 (transmembrane and coiled-coil domain family 2)
- TMEM151B (transmembrane protein 151B)
- TNRC6C (trinucleotide repeat containing adaptor 6C)
- TREM1 (triggering receptor expressed on myeloid cells 1)
- TTLL11 (tubulin tyrosine ligase like 11)
- UBL4A (ubiquitin like 4A)
- VAV3 (vav guanine nucleotide exchange factor 3)
- VMP1 (vacuole membrane protein 1)
- WNK2 (WNK lysine deficient protein kinase 2)
- WSB1 (WD repeat and SOCS box containing 1)
- ZBTB3 (zinc finger and BTB domain containing 3)
- ZFP69B (ZFP69 zinc finger protein B)
- ZNF100 (zinc finger protein 100)
- ZNF107 (zinc finger protein 107)
- ZNF117 (zinc finger protein 117)
- ZNF138 (zinc finger protein 138)
- ZNF208 (zinc finger protein 208)
- ZNF215 (zinc finger protein 215)
- ZNF254 (zinc finger protein 254)
- ZNF286A (zinc finger protein 286A)
- ZNF286B (zinc finger protein 286B (pseudogene))
- ZNF431 (zinc finger protein 431)
- ZNF440 (zinc finger protein 440)
- ZNF468 (zinc finger protein 468)
- ZNF480 (zinc finger protein 480)
- ZNF584 (zinc finger protein 584)
- ZNF585A (zinc finger protein 585A)
- ZNF594 (zinc finger protein 594)
- ZNF611 (zinc finger protein 611)
- ZNF667 (zinc finger protein 667)
- ZNF669 (zinc finger protein 669)
- ZNF675 (zinc finger protein 675)
- ZNF678 (zinc finger protein 678)
- ZNF682 (zinc finger protein 682)
- ZNF701 (zinc finger protein 701)
- ZNF732 (zinc finger protein 732)
- ZNF772 (zinc finger protein 772)
- ZNF791 (zinc finger protein 791)
- ZNF83 (zinc finger protein 83)
- ZNF846 (zinc finger protein 846)
- ZNF90 (zinc finger protein 90)
